Organism: Homo sapiens
Source: Harmonizome dataset ChEA Transcription Factor Targets
Set type: transcription factor
Association: target gene-transcription factor associations from low-throughput or high-throughput transcription factor functional studies
Measurement: association by data aggregation

Genes (3184):
TPPP SFR1 TMEM17 SERPINE2 NUAK2 METTL13 HUS1B CCL28 ENPP7 TJP1 POMC CITED2 ATP6AP1L GPD2 PTH2R GALNT3 P2RX4 ATG14 SELENOP POU1F1 EEF1G SORCS3 FNBP1 PDCD4 PPP2R5A
ATXN10 TANK KRT19 ZEB2 ARHGEF18 FRS2 CREB1 SOAT1 PFDN1 DCAF11 SOCS6 EFCAB10 VWC2L NPPB GRIA3 TMEM87B CCDC157 CADM1 P2RX2 ORAI1 SOS2 MRPL45 TAS2R60 RUMY1 SPSB1
COX6C R3HDM1 AKAP11 ACAP1 BEX3 SUFU BICD1 LRRC57 SENP6 CD164 PRORSD1P LDB2 HTR2A KITLG SV2A VANGL1 NHLH2 ENPP6 CHN2 NKX6-1 UBN1 CCDC85A SNAPC1 GRAMD1A CLDN14
RHCG AHSA2P NLK GOLPH3 ZFYVE26 MSR1 MOBP DMRT1 BTLA CD79B ANXA2 RTN4IP1 UBE2D4 ADARB2 PLPPR4 SH3KBP1 CALCRL DCAF5 LDB1 PIGW CNDP1 GJA1 PLA2G6 FBRSL1 OLIG1
C1GALT1 PTPRK PPP2R2C TANC2 HS3ST1 BCLAF1 GK2 ZKSCAN3 SYT1 HTR7 SEMA4C DCDC2C GPR19 AKAP12 BTD HTT LPP SCFD2 PDCD6 BHLHE40 TDRD3 MTNR1B DNAJB9 B3GALNT2 NCK2
FOLR1 ELAVL2 LGALS9 G3BP2 EML6 FSTL4 TAX1BP1 MIR761 ITGB1 STARD3NL PROK2 TTC39A SIPA1L2 RPS29 IGSF11 SPAG16 ZHX3 TM9SF2 RFX7 EAF1 CLTC CENATAC CYC1 MIR3120 PCDH17
ELL FCHSD2 MAN1A2 NEU4 SST BIN1 PLEKHO2 CTNNB1 LRRC32 ABI1 LIMD1 AXIN2 ARHGAP15 NEK7 LIPC USP15 SLC44A3 FAM110A LNX2 RNPC3 TMEM40 ULK1 SLC26A5 DPF3 CLDN5
SEC62 CSTF3 ZSCAN21 PTPRM CARMIL1 ARRDC4 ITGAL PLG UNC5D DUSP16 LRRC8C AK3 CHRD GRM5 PPP1R3C GPT2 TMEM97 AGMO MAN2A1 USP2 STK32A PSME4 ZFAND5 ST3GAL6 HNRNPK
FOXO3 TRPC4AP RAB3GAP2 MTCH1 PCYT2 CDH6 PRIM2 CELA3A TNFRSF14 EMX2 FBXO46 NLN PRRX1 OPRD1 SERINC5 WASF1 HMBS NDUFA10 EEF1E1 SFXN1 RAB4B WAPL PIGT AKAP1 SKIC8
CTNNA1 FYN VMP1 CYP1B1 BCKDHB CCL24 MOAP1 CTLA4 WDR1 USP46 FLVCR2 MAP2K4 TUFT1 FBXO11 CALD1 MYL1 GRB14 ACTL7B CHD2 SF3B1 PTPRN2 PLEKHF2 ORC4 CDC40 FARSB
MBNL2 EIF1B PTCD2 RBM22 GAD2 PLD1 DPPA2 CRIP1 FZD1 THY1 RPL35 ARGLU1 NES FUT8 RTTN CIBAR1 CDCA7L CEP41 OBI1 ADGRB3 COPS7A SOX11 RCAN1 SOX13 HSPA1A
VPS26A BMP8A DNAAF19 YIPF5 IBA57 FAIM SMG7 WBP4 KATNAL1 PHEX POU2F1 RSL1D1 TUBGCP5 GPR37L1 GPAM ANGPT2 PGAP1 ABHD17B ARHGAP22 POLK CCDC68 ETV3 KDM8 TMED10 CA6
EMID1 DIS3L LPAR3 LZTFL1 AAMDC CCNT1 UBA3 RAB2A VPS53 DDIT4 KCNJ3 MPPE1 OSMR FMNL3 SPTBN1 ASGR1 NETO1 RASSF3 CSN3 LYST TERF2IP SERP2 PEX2 CERS3 SLC46A1
HEMK2 SYT2 OSM NUP35 FAM185A CUL3 ZKSCAN1 RAB18 STXBP3 LPL ANK3 GALNT16 SLC7A8 SLC35D1 OCIAD1 CHSY1 RPE65 RNPS1 TMEM65 RETN MFAP5 TTYH3 TMIGD1 NSMCE2 ATM
MIR21 MCTP2 RIT2 FLT1 ZFAND2B TRMO PDK4 TMEM144 CERS2 TRIM52 PSMC1 SLC2A1 EID1 SEMA3E OLA1 SLC4A8 SLC44A1 BPGM RERE ARID1A ATG10 PPM1D DOCK4 ARVCF SCN2A
ACOT1 DYNC1I1 GSTA5 CREB5 EFNA3 VPS45 CSRP3 LRRC17 NPY MARCKSL1 PPP1CC KIF3C SLC26A7 MKLN1 DR1 NECTIN3 CA1 SERPINC1 NCOA4 SMYD3 BLMH PLCL1 DAB2 SACK1H PPARD
ABCC4 HIPK3 TMEM86A FRS3 ERC2 SAMD4B FRMD4A PPP3CA TM9SF3 CLINT1 TRIM2 MEIS1 GOLGA7 GABRB1 NECTIN2 SCAMP1 DAP FAT4 OGFRL1 ANXA1 FDFT1 LSM12 CBLB INSM1 ZMYND8
CNOT10 ADAMTS1 ARPC1B ARHGAP18 TYRP1 PAXIP1 ATRN FRAT2 DNAJB4 IL12A KIDINS220 SLC52A1 RIN2 PSMD1 COL9A1 LAYN RBM46 ZEB1 PSAP GPR137B SNTG1 GORAB CD96 SLC14A2 UBAP1
ATP6V1G3 NUP155 PIWIL4 NUP153 TRIM72 UBTD1 MUC4 WIPF1 TENT4B VCP PRELID3A ALCAM P2RX7 PPP2R1B NEGR1 DNAI4 NDUFB10 NFE2L2 EIF4A3 HMOX1 NRBF2 CTIF LRRC4 BEND6 COMMD8
NHLRC2 SLC19A2 IRX5 KCNJ15 PATJ IMPG1 GINS4 MIR568 OSER1 C1QTNF7 NUTF2 VAV3 TMEM126B UCHL3 MRPL46 AGXT2 NAA35 C14orf93 CHUK FBXO3 GABARAPL1 CREM RNASE2 CCT3 TXNDC12
KDM2B RNF41 NME7 PDE8B UBE2L6 RAB11FIP2 MGAT4A GUCA2B HAS2 LY6G6F CLK4 MYO7A GBA3 LAMC2 AGTR1 FAM178B ZNF609 CLVS2 EFR3A LNPK EFS BAG3 GTF3C6 DIMT1 KIF16B
SLITRK5 PLCXD1 CYB561 G3BP1 MTHFD1L LNPEP ELMO1 HDAC6 FOXB1 ZNF438 PPWD1 ERC1 RAMP1 REV3L SNX7 PTPRG G0S2 ABHD2 THSD7A NEUROD1 RHOA MCMBP GRHL3 GRAMD2B CSPG5
CLVS1 CEP170B CDV3 SDC3 PRKCA SPTLC2 DIO2 ID2 NCBP3 BRD2 ID4 SLC38A9 THRB FAH MPDZ AP1B1 BMPR2 RPP40 PMPCB ATL1 LRRC8D SLC35A3 FGFBP3 AEBP2 SIM2
COQ2 NBN ATG4C BBC3 TIFA TMEM222 ELFN1 SLC5A8 GPR21 CDC37L1 SEMA5B PRKCH PDPN RPL12 CLPSL2 RFK GJB3 ADGRG7 TRARG1 SBDS TMEM183A ZRANB2 PRPF40A FLRT3 PPP6R2
NEIL3 HABP2 CD34 SLC22A17 SLC39A11 ZNF592 ZDHHC22 PAQR3 AKNA MYT1 FRMD8 LRRC55 SPATA13 UBL3 ELOVL5 FXYD1 BMPER COP1 GTF2B IVNS1ABP SLC5A11 NFKBIA NOD1 LARGE2 TGFA
RRP1B ALKBH3 NSUN7 SLC6A6 FOXP1 GPX1 MIR9-2 PHACTR2 PLPPR5 JMY SATB1 EMB SLC17A6 CARD6 NUBP1 IFT74 GTF2F2 PAX1 MAPKAP1 ARL6IP5 RIPK4 CHST9 CCP110 SNX15 MAP4K5
SQOR TPCN1 GMDS TMEM229A PMAIP1 SMURF1 MED28 EHBP1 RAB30 MIR592 AFMID FGA DOCK1 PIK3CB CCDC112 DIDO1 SRC WSCD1 SLCO4C1 SUCNR1 SLC49A4 GSDMC HTR2B TRMT9B KCNE2
METTL8 TUBB6 SLC39A8 BACE1 HERC2 TXNL1 P2RY12 APOBEC4 CTDP1 MCOLN3 SEMA4B ARHGEF3 CNTN4 CCDC7 BAG2 IL4R APBA2 ABCA1 SUGT1 MAP3K4 H6PD GALNT17 H2AC14 UBE2E2 HOOK3
HNF1A ZNF365 KHDRBS2 CDKN1A PFKFB3 PPP2R2A GPHB5 MAFK GABARAPL2 RBP7 APOB PACSIN2 MARF1 ZFP36L1 HOOK1 SLC9D1 MIR202 CCDC12 PLCG2 GRID2 GPR152 SNX30 GPR63 LHFPL6 HUS1
LRRTM4 FASTKD2 PPID NUMA1 PSMD7 KCNJ2 PDE6A MRE11 ODF1 GPR158 DUSP14 ITPR2 CACNG3 SAG PIM1 MYO18A INPP5F S100A16 PBX3 HEMK1 GALC CARHSP1 CTNNA2 ST7 FGFRL1
NR5A2 KRT8 DYM GULP1 EFHB CPPED1 ROBO1 TRMT10A TSLIG3A TRIM44 SCMH1 ETS1 MTHFR RNF111 HPS3 PDCD2L CUEDC1 NUMB SLC11A2 FLRT2 NSFL1C TRPC6 TXNL4A YIF1A ODC1
LMCD1 PGCKA1 THSD7B CHAC1 KAT6A NDUFS6 SMARCE1 MPZL1 LANCL1 TWF1 HTR1A KLC3 NOMO1 PRSS12 CD300A TSG101 NCKAP1 LBP KBTBD8 CDC5L SH3RF1 GOSR2 KIF20B FIBIN ADTRP
SPARCL1 RBP2 RAD21 SELENOF GYPA SORBS3 MUC15 CLIC4 RBBP7 USP25 CMC1 GALNS IER5 ZMAT3 NPDC1 CDC50B TBC1D5 RASSF1 MBOAT2 BHMT SMARCA5 LYZL6 ZIC5 ADAMTS5 NUMBL
LAMC1 ADGRE5 SLC1A1 AZGP1 YWHAZ KRT9 RPS3A CYP7B1 PPP1R12A STPG1 LRCH1 GGH AMBRA1 SNRPA PHLPP1 TOP2A VEZF1 FBXO32 SMAD7 STON2 MKS1 AHI1 DUSP19 STX1A LRRTM1
SMNDC1 PKM HES1 JAG1 RRAD MIR3591 ACTBL2 GALNT10 GPSM1 PRC1 GBE1 PTEN TPTE2 CHRNA7 RSBN1 SLC24A5 HAO1 PDE3A CKAP2 XRCC4 LSAMP OPN5 TMPRSS5 MAPT METTL17
KMT5B DGUOK SNX18 CPN1 ASF1A CYLD TECTA WSB1 IHH GRIA2 SLC25A17 DLD TMEM37 ITGA7 COMMD6 RAD51D EZR SERTAD2 RAB31 PDCD6IP MORC1 EPN2 NUBPL PREX2 MIR140
WARS2 CGNL1 WDR7 JAKMIP3 HNRNPA2B1 MMP7 STIM1 HYCC1 CPNE4 DYNLT5 GNG13 TFCP2L1 GPX7 SPPL3 CLEC4G SF3B5 PFKP CX3CR1 MBP NARS2 TMEM231 PIPOX KIRREL3 IL17RC IL33
ERI2 RAB5A ARL6IP6 TRAF3IP2 FAM89A CDK20 MIMS2 ZCCHC24 B3GALT1 ELF5 TEAD1 PCSK1 SRSF3 DAAM1 CD180 NFX1 ZBTB2 PACRG KANK1 S100A3 PRCP IRX4 PPP1R13L B3GNT2 RHOBTB1
AVPR1A TXK NAXD ADORA2B RGR TMEM59 ZFYVE1 CCNL1 PDZD2 CNOT6L VPS54 SMOC2 ATF7 VAMP3 MSRB2 SERPINB1 IDO2 EGLN3 GFRA1 PDGFRL TRDN ABHD4 ATRAID SNTB1 SELENOS
TNFRSF19 PAK3 ACTR3B SPRY1 NUDT3 DNAJA1 GEMIN6 MAPK3 SOX10 EDNRB SLITRK3 ACSL1 SLIT3 VTA1 NDUFV2 MTERF3 GPX5 H2BC13 SLC10A2 MYLIP YIPF7 ATOH8 DPYSL2 KCNE4 DHCR7
SSBP3 HS6ST2 GPR151 BCAR1 RPL39 ACTR1A SREBF2 URM1 SPAG9 SLC2A2 CXADR MOCS1 PCGF3 KCTD10 MAP3K1 CYYR1 MAP3K2 RAB8A DUSP6 HDAC2 ADAR PSME3IP1 DOCK8 ARID5B SLC35B1
RNF32 NDUFS5 LRRC40 KLHL20 RAB11A TSPYL4 MCFD2 SASH1 THRSP PIKFYVE COMMD3 NOXO1 STK3 DDR1 CCDC89 NCALD CACNA1D PIWIL2 DSTYK GSKIP TDO2 DCBLD2 ACO2 ANKRD1 FAM3C
APBA1 SEMA3C TTC12 METAP1 PPA1 DORIP1 EPN1 MRPL14 ARHGAP24 FGL1 TRIM29 WASHC3 CDC42SE2 SLC38A1 CXCL11 NOTCH3 MYOZ2 ICE2 PTPN21 PKDCC MAP2 MAP4K4 ZCCHC2 ANKRD44 CD81
PPP3R1 TCF7L2 PHTF2 TRMT5 PI4KB MAP3K13 PDGFA GPCPD1 SYN2 PTGS1 GDPD1 RTN1 TMEM132B HADHB BMP4 MAP2K3 SHQ1 FYRD1 CDH20 SQSTM1 ALAD IGFBP3 TACC1 C18orf32 MED27
TMPRSS11D TPRG1 ROR1 ARHGEF19 UACA PDK1 H4C8 DTNBP1 NMRAL1 EPHA5 RNF38 SOD2 CLDN11 AOX1 SEPTIN7 FGFR2 MFSD6 LRRN1 MAPK8IP3 LGR4 AHR CDKL3 ENDOD1 DHX36 APBB1
TENT4A FAT1 NR3C1 BCAT1 NPM2 CLSTN1 MYL4 HAPLN1 GEMIN8 SHISA3 TMEM212 NKAIN3 ZNF638 STARD13 DNAAF10 WNT2B C11orf52 ACTG1 QKI INSC MAB21L1 AGO1 C1D WDFY3 FGF20
FEM1B CALM2 NAB2 KIR3DL2 HSD17B3 SLC45A4 B3GAT1 CAMK2D PPARG ANXA7 ZNF512 PNOC IFNA4 ADGRL3 CCDC77 PLEKHA7 SCAF8 ANXA5 ENPP5 EIF2S2 AATF TFPI2 FTMT EIF4E ERCC8
AP3M1 SS18L1 ZNF385B BAG1 CA8 NEK11 GNS TNNT2 SMOX NEDD4 STK11IP ABHD14B MTUS1 ARSI BCL2L11 RALY CCN6 STC2 DIP2C NTSR1 NAA38 GRB2 SPATA2 KLF13 VAMP8
NRSN1 NDUFB4 COL5A2 SMO OXGR1 MAP3K14 SGMS2 CFAP36 HDAC9 COXFA4 DTWD2 SMC3 CD83 EIF2AK3 BNIP3L SLC30A4 BICC1 TRPM1 SLC40A1 IMP4 GATAD2B RAD52 ZNF445 USP40 FOXB2
AKT1 STARD10 NINJ1 IL6ST SHISA5 OGFOD1 DMAP1 TICAM2 WIPF2 PSMB6 F3 ZBTB16 KCNK9 ARHGAP39 IPCEF1 HEATR3 ASB14 VPS37A NCS1 FAM181B KCNA4 DMD TNRC6B ART1 TUBA3C
KIF5B EPB41L4A RB1 RAP2B NFYC FAM135A BCL2L13 SERINC3 PMP22 DLEU7 KMT2D MAP7 DDHD1 FGGY KCTD16 EFNA5 NEDD4L ZFP1 IFT25 MATR3 CLDN22 GALR1 CANX EIF4G3 FANCL
MAPK1 IRX3 TP63 NR2F2 MARK2 TXNDC17 GXYLT1 RAB3IP MYOCD PON2 AP1AR RBFOX1 IFT43 BSPRY TRERF1 CHRM3 ASAH1 MIR802 MYO1D DLG2 HACE1 ZDHHC17 GUCY1B2 MANBA NPVF
TMPRSS7 TUT1 MYL2 PLEKHA2 SLC30A9 ACTB LAP3 BDH2 DAB2IP ZBTB43 ZFP36 KAT7 DGKI PHF14 FGFBP1 RASAL1 AFG2B GCNT2 BMPR1A NMUR2 PGRMC1 CFDP1 YBX3 NENF KPNA1
AFF1 ADGRL2 CBY2 RABGAP1 CYB5D2 TWIST2 TMPRSS15 DNAAF6 TGFBR3 KLHDC8A RAB3C KCNH8 UTP18 MMP17 BZW1 ZNF521 PLPP1 SLC16A11 LIPA IGFBP7 NUP160 CHMP4C GSE1 MET PSAT1
HARBI1 SLC41A2 PRSS3 DOCK6 CERK BBX TNNI3K GAP43 RALBP1 TRPS1 CEP78 NOL11 ZNF7 SMARCAL1 DUSP13B PPIC WDR75 MTAP TPT1 ARRB2 MIR511 SECISBP2L HSBP1 TRAK1 ACYP2
HDGFL1 NHLRC1 PHLDA1 FURIN PADI6 WIF1 CMTM8 LYVE1 CCDC124 DENND4B ZNF703 CAV1 EIF3I NLGN1 RNF144A DCUN1D4 LGALS12 CTH STOX2 ATP2B1 PABPC4L RRAS2 RIT1 RAPGEF2 GTPBP1
PRNP LZTS1 DENND2B TIMM8A NOX3 CDH8 ZBTB38 PNMA1 SRGAP1 ERGIC1 DHX30 PLSCR4 DDO GALNT7 ITPK1 TAB2 CSNK1G3 LMNA PPP1R14A RPS6KA5 PDGFC EYA1 SCFD1 TOMM20 UGGT1
CNKSR3 SLC4A9 MME HIBCH COBL DBX1 MIOS SLC24A1 MC2R SNAPC3 ACP3 MKRN1 OXCT1 GABRG1 NTM JPH1 PLS1 YIF1B NHERF2 DCX GFRA2 PPIB XRN2 CDH1 ZNF317
TRIML2 VCAM1 BLNK ARHGAP28 CLCN3 ZNRF2 RGS9 NALF2 ARMC7 TNFSF11 ZBTB20 ARHGAP26 SMURF2 CHST11 TOX3 ZNF43 ST6GALNAC3 RIPK2 HIF1A TRHDE GAB2 PNRC1 TRH ZNF25 RAPGEF6
STMN4 TM2D1 SLITRK1 PCSK9 NPC2 ANGPT1 CLSTN2 AGR3 SLC25A4 GATM RP9 TRPC4 AFF3 RAB7B AKAP6 SEPTIN11 STX8 DPYD TSPAN3 NCKIPSD STK40 CTTNBP2NL FZD2 NMBR RPL41
IL33R TRIB2 NTAN1 ARID3B ARHGEF7 PRKN TMTC2 MAPRE1 SLC25A11 ARPC2 TBCE NECAB1 PDCD7 GRHPR MMP16 AOAH CYB5R4 RRAGA MDM2 ZNF217 DRC9 POLL MYC PTPRA IRS1
MYOT PTK2B FOXQ1 ILK SRRM1 DLK1 ACYP1 DERL1 RFX3 PCYOX1L ERCC1 GSTK1 EDEM3 STEAP1 AMPD3 TARS3 SEL1L RGCC EPB41L1 MDGA2 HS2ST1 MFGE8 CDC42BPB PHC1 PHF19
PALMD KCNV1 KLF5 BBOX1 ASAP1 SEMA3A PRLHR USP6NL MEDAG CSMD1 PANX1 PDIK1L ADSL LRRC49 DHX35 GAS7 VCL MON1B EXOC4 PABIR1 CCM2 POLR3B RPS7 ACAP2 PKIA
ZC3H15 ATG16L1 SIMC1 AFG2A FEM1A ICA1 CTSB GNPTAB HRH1 ATP6V1G1 EHHADH EIF3F SSB EPHA3 MIS18BP1 TAGLN2 SIRAL1 MYO1E TXNRD1 RRN3 ELOVL6 JAM2 MASP1 SNX27 GATA2
VDR FERMT2 ALDH1L1 KLF12 LNX1 KCNB1 AKAP19 PCNX4 PFKFB2 TIMM17A HELLS NUB1 PRPF4 ATP13A1 ASZ1 BMP2 MOB1B CP PIK3C3 CEMIP2 TMSB10 EXOSC2 USP54 TRIM24 COL8A1
IL1B KCNS2 MGAT4C NR4A2 PTER TP73 GOLIM4 SNX1 TGFB2 CNTNAP4 PLK1 SCIN CTNND1 LIN7A DMRT2 HSP90AA1 NCAM1 KLHL18 PXYLP1 CD151 LPAR4 PDE1A PTPRE MSTN ACVR1
NRM WDR20 DACT1 MIR22 ZNF362 ZNF646 FEM1C FOXN3 SUB1 PTBP3 TRPC7 MAP2K6 TNFSF15 RETREG1 APH1B GADD45A STRADA SRPK2 ARPC4 LRRK1 TYROBP BLK POU3F3 RCBTB2 EGR3
KCNRG NRP2 MIR708 RUNX1 KCND3 KRT18 FASTKD3 CYB5R2 TRIM7 VPS37B AFTPH CLDN3 ELOVL1 KLHL5 EEF1D KCNK2 GLRB PPP1R8 LIN54 ADIPOR2 LIG4 PTPN13 RNPEP SAMD4A TMEM268
MITF NRIP1 ME2 HIPK2 TMEM229B PHF11 RNF139 RACK1 NIT2 GLIS3 PCCB OLFM4 FAM149B1 BNIP2 LRRC66 DDX59 C5orf52 LRRC1 MECOM ATE1 UBLCP1 PLAUR GRXCR2 PCYT1B MECR
FAM13A SP4 PTK2 TLE1 PPP2R2D RIOK2 TRUB1 NUDT2 SLC31A1 KCNT2 SAXO6 TRIT1 COA4 FABP6 STRN ACTR6 ORC5 TMEM100 GCNT1 MICAL2 PLEKHG1 HERPUD2 TLR4 SPIRE2 USP12
NR1I2 NDEL1 RNFT2 HSPA4L SPINK8 PRICKLE2 SSPOP NAP1L4 LRRC8B EYA3 OLFM3 CLEC3A MCCC2 PPP2CA EXTL3 PTPRZ1 EPHA2 TTC29 BTBD16 PPA2 LRRTM3 SLC25A12 RRP8 CRYZ ARFGAP1
OMA1 ALK ANGPTL2 PPFIBP1 RIN3 CPEB4 TPRA1 MACROH2A2 NRXN1 ROBO2 TRIM43 HIPK1 MNT DYRK1A KCNK1 SPIN2A LEMD3 ARHGEF28 CDH2 GABPA FANCC TBX3 POU3F2 BUB1 UBC
SALL1 PPP1R17 YBX1 CHD6 STAM UBALD2 CHAC2 SLX4 ACOD1 AKAP7 IL25 SLC29A2 CACNG1 GIPC2 IGSF3 JRKL MGLL TMEM196 CSNK1D SARS1 IFNE ELMO2 HINFP SREK1 CALCB
RDH8 ASCC1 MAPK6 VCF1 ACADS CARD19 STXBP6 PDLIM1 ARHGEF12 CHMP4B HSPB1 SLC7A14 LGALS3 PCGF5 RNF222 NFS1 HBEGF SLC4A7 TPD52L1 PKN2 TIMP3 MAPK1IP1L EPB41L3 ARL8B GSAP
SNX2 CHRNE KTN1 PRKACB LRRC58 LBR BEND5 TBC1D31 NXPH1 NOCT PHC2 PDIA4 BASP1 LDHAL6B ARSB HIC2 PLET1 SLC45A3 ZP4 TMEM163 SCHIP1 FOSB PLPPR1 CDK4 NAV2
PTN CTTNBP2 IQCF4P DOCK9 PPT2 B3GNT7 TRPM3 WWP2 RRAGC CCNH PEX5 CHD4 SELENOI ST3GAL3 CELF2 MBNL1 SEPTIN9 ICAM1 CNTN3 ERP29 U2SURP CDH13 STN1 NT5DC3 SUV39H2
RND3 ITFG1 ATF1 PIK3AP1 COL3A1 OTUD7B SAE1 ERBIN SLCO3A1 RARS1 BCL10 ATP9B NIPAL2 PLPP4 MIR204 SSH2 MCC HTR1B EHF EIF4G2 REPS1 RNF144B FBXO33 SPRY2 BCL9
WDFY2 RABGAP1L PCDHGC5 DCN TJP2 CTHRC1 ARL4C FMC1 PABPC3 BCAM OLIG3 PPP1R2 NPEPPS ETV1 SLC25A42 MXD1 CYP1A1 SERPIND1 MARCHF5 EHMT1 ZFHX3 RAN PALM2AKAP2 VRK1 PIP5KL1
PPP6C PNP TSC22D1 PGR EXOC1 AQP11 ACSS3 GLYCTK SH2B3 SNTG2 CFL1 FMO9P MAN1A1 LRRN3 STX11 PTPRQ ABCD2 WWC1 AZIN1 MYL12B ADAMTS9 PAPSS1 SPRY3 S100A10 CYP24A1
TSPAN12 IRX6 NCAM2 HNRNPH1 KHDRBS3 UTP25 KCNJ5 FAM53B SCGN MID1 CRADD RS1 CCNY ETV5 DPYS EPDR1 FABP12 PID1 UFD1 GPM6B TG CD28 AKTIP SNX19 WEE1
PPP1R9B UBR2 SLC4A3 ASB8 AEN CASP12 NDUFS3 PPP2R5E DSCAML1 SAMD5 GORASP2 GDAP2 ATP1B3 SGMS1 MBD2 SLC37A1 PLA2G7 CPE ABTB2 PTGR3 ADAM10 SACM1L UBAC2 R3HCC1L MED4
TMEM168 TGFBR1 CABP1 NRXN3 PIK3CA OSR1 NF2 LIPE EXT1 ARID3C KLF7 MRPL17 PFKM TNR DISP1 HPCAL4 XPR1 PMFBP1 PCTP CDC42BPA ITGA1 PLIN3 NOL4 PAK6 PDE1C
TARDBP GRM7 WDSUB1 ZNF24 STK25 ZNF326 ZNF462 RIC8B MIR99A ANKRD50 TXNIP ANO4 MIR875 NFASC CNTN1 PCNX1 GSTP1 ID1 CRLF3 KLHL25 SARNP TRMT10B CELF1 NAV3 CSDE1
FBXW11 TMEM135 NALCN MIR190A TBC1D15 UCP3 LYZL1 APC DNM3 ARHGEF2 TAS2R1 ADGRG1 GFRA4 RELT VDAC3 GSTT2 EMP1 LTBP1 MGST2 ADCK1 DAPK1 NELL2 MYLK SRGAP2 MCM6
BMAL1 SNTB2 WIPI1 ZNF639 CLEC9A CORO1C GNA11 SPOP SH3RF2 TENT5A AZI2 ACTL6A GOLGA4 SLC25A1 FAM3D SLC29A3 DCP1A RPS15A COG1 SYT4 POLH ROBO4 PPTC7 LYPD1 IL1RAPL2
S1PR2 CHCHD6 FEN1 EPHA4 TMX1 DUSP12 PHF20 MIA2 TMEM101 DCC TNRC6A SQLE ZFAND3 F2R LMO4 MEI4 XBP1 OSTF1 PDE4D WNT3 SRM PRKAA2 TMEM165 NFATC1 MIRLET7I
DPP6 BTG1 GPR37 CALU ADRA1B SLC1A3 RAB20 MGAT5 IDO1 POSTN PARD3 GNE WASF2 SHISA2 SLMAP IFT70A VPS37C BRINP1 NUS1 TPO FTH1 FAM120B ZCCHC14 SEC22C DNAJC7
DCLK2 STRADB IL20RB PODXL COPZ2 ALDH7A1 PTP4A1 PTPRO RBM25 BNIP3 HDGF ANKRD40 TMOD2 IKZF2 SP1 WDR72 CDH19 MALT1 NPAS1 CD300LG BAALC TRPM8 RNF149 SNX33 TRIM27
LCN9 LITAF FZD8 EEA1 TAF13 ZBTB1 RASA1 ERVFRD-1 P3H2 CCN1 CNR1 ST6GAL1 NEK2 MGRN1 NRBP2 ALOX5 GRAP EML1 TCEA1 CTBP2 MAG TCF4 PDE4B GNAZ KEL
SLC24A3 ASCL1 RPA1 RTRAF CINP ARHGAP21 RGS3 INVS UBE3D SLC45A1 HSPBAP1 SRSF4 CCN2 TRUB2 CLDN18 SLC22A23 TRIM37 SLC38A2 CDKL4 E2F3 RNASE4 ELF1 DPY19L1 FOXJ1 ADAM23
AGPAT4 AGPS TMCC3 DNAJB1 ETF1 FAR1 RAB12 ATP5PD MLLT3 PLEKHG3 NCOA5 SLC24A2 STK35 FA2H SLC25A51 EIF4ENIF1 GPR87 ASRGL1 MAP3K8 ARHGAP10 ATG7 HIBADH ABHD12 USP29 GBX2
CADM3 CHCHD4 RAP2A ADAM7 H1-9P MSX2 KLF6 FAM131B AP1S1 MIP AHCY CTDSPL2 B3GALT2 PGS1 SLC7A2 PKIG TMEFF2 ENO1 MICU1 KLHL1 CSNK1A1 PRR5L GPR149 PABPC1 UGT8
NAPEPLD DNAJC27 RPL32 ANKMY2 HSPBP1 RAI14 MSX1 GATA3 EEF1A1 GRHL2 TTBK2 DUSP4 RAP1A PSMB2 CALHM6 FAM110B GLO1 DCDC1 EIF2B2 LRP1B CSRP1 FZD4 SEC23A PHOSPHO1 GNL3
GASK1B HEMGN WSB2 KDM4C CDC7 FNDC3A SLITRK6 SCLT1 POC1A CADM2 CCSER1 FAM20B VIM TSPAN9 SNCA TARS1 SCN3A AGR2 SDHAF3 MYO10 SNX24 SNTA1 APOA5 ETV6 BCL2L1
INPP4A ATPSCKMT HSPA8 LIMCH1 TNFSF13B VAMP2 ENG GSN TRAK2 LARP4B PDCL3 CDYL MAGI1 STRN3 MIR23B TMC1 CEP97 SRI RELL1 TGIF1 BTBD3 LRRTM2 ERCC3 HYAL1 SNX9
ROCK2 DIXDC1 SPATS2L ACBD7 ASNS SLC25A28 NF1 DYNLT2 RASGRP3 FASLG COQ8A MDM4 ABCA5 CNOT4 GM2A ABLIM1 RAB7A WNT5B ZNF516 SRSF5 STAT3 CACYBP OGA APP NPM1
TMBIM4 LCA5 RANBP2 ODF2L SOS1 ESRP2 PDE7B PAPSS2 PARM1 DRC8 EXPH5 NPFFR2 HAND2 PPP2R3C SLC9C1 ERP44 MIR30B ZDHHC2 CMTM7 ACSM3 SYNPO2 ZNF790 ACVRL1 DLG1 PIK3C2G
DYNLRB2 CPVL KLF4 ZNF180 XKR4 RPS6KC1 NEURL1B STAG1 ACVR2A STAM2 CDK14 TRPC3 NCOA1 STX6 RLIM RRS1 ADORA1 RAP1GDS1 TNS1 TMEM18 JUND HDDC2 THNSL1 MYH14 AMT
FXN MIR205 UNC5B HNRNPD UBASH3B DLX1 ITGA8 ADO CCDC82 SGCD SMAD2 HIRA ZNF800 WDR89 SEC61G ARID4A MICAL3 DUSP10 TPD52 CDK5RAP2 TENM2 TDRD5 MAEA DENND1A MPZL2
PEBP1 TIAM1 KCNN2 BMAL2 EFL1 EWSR1 FOXJ2 ABCC5 SNX10 MYH7 TLE4 MIR138-1 EPHX2 PELI2 MIR32 TMEM123 ZNF496 LMBRD2 CADPS SYN3 PTBP2 TNNI1 KCNA3 PMP2 HORMAD2
BRINP2 SPESP1 PIWIL1 MAP1B EXOC6B BBS10 TLE3 PRRG4 AFDN TRIM9 ASH1L UNC5C TCP11L1 ZNF566 ANP32B TAFA5 PRKCB ATP2B4 RYBP ELOC TRA2B MSH2 COL5A3 RELN PLCXD2
PIGU VTI1A GPR88 TNFAIP1 CDK19 CST3 CAPN5 CDKN2B TULP4 PTPN9 TXLNB PKN1 USP53 RASSF2 NIBAN1 JMJD1C CLRN1 ZMIZ2 SLF1 MIR124-2 MOGAT1 HES7 SSX2IP S1PR1 CETN3
PRSS23 MTMR6 NEBL TAF2 PLK4 SGK1 DLX2 CSE1L UCHL1 CUBN BCAS3 BTBD7 CMTM1 RAB32 DNAI2 FUT9 CYP27A1 SV2B USP32 SLC35F1 CLDN6 RAB4A GAB1 PLAU MEIG1
SFMBT2 IKBKE CLIC1 NDUFC2 CNTN5 HPCAL1 GOLGA7B B9D1 ATOH1 SPECC1 SORCS1 PSMD6 TCF3 MSC IL21 SH2D4A MOB3B PRKAB2 LIFR PRSS30P OGFOD3 RRP15 ZFAT SH3GLB1 SPSB4
CD8A GALNT5 ITPRID2 RAF1 IGSF9 CDH11 PAFAH1B2 SNRNP48 BUB3 UPK3B ZNF32 COQ10B SLC26A2 SEC13 MIR346 RTCA TP53 CHMP6 ABCB4 PAK5 SH3TC1 ABHD6 DNAAF5 TRIM45 PSMG4
FHDC1 FYB1 SCARA5 KRTAP7-1 PLCD3 SLC37A2 SOX2 GRIK1 GABRA2 PDHA2 EYA2 ZNF207 SH3BP4 UBE2M RUSC2 TFEC ST18 LASP1 NDST4 ADAM19 DUSP2 ADAP1 ARMC5 TOX EPS15
SLC30A5 SLC16A7 SLC10A6 DDX6 SDR16C5 LZIC M6PR BCL6 MTF2 TSEN15 ZAR1 MIR128-1 KLHL24 KIF26B AVEN FGF12 GSG1 HIVEP3 FBXO28 SPATA4 FAM107B DDI2 NAP1L5 COL16A1 GABRA4
ZNF507 KRR1 PTMA TLR3 WNT5A ABR FGF1 RPS4Y2 THUMPD3 ARHGAP25 IPO9 PLXDC1 GRIP1 BAMBI KCTD9 SKA3 PIK3CD BTBD9 PRXL2A CCDC150 ZSWIM2 FYTTD1 PTGES3 PAQR7 PPEF2
TRDMT1 PIAS1 EPB41L5 RAMP3 MUSK PPP2R3A CD5L LDHA SND1 SYK ATP6V1E2 EIF2AK4 CSGALNACT1 KAT6B KPNA4 EMILIN3 BTC A1BG ABCB8 ZDHHC14 SYNPR AGO4 FOXO1 NAA60 GNA12
NFIL3 ANKRD27 CCT5 PPP2R2B MOB2 DPYSL3 CASTOR2 CCND2 TEKT3 GNB2 SIRT6 GRIK2 SLC16A6 FGF7 PCSK6 CFAP20 RBKS HERPUD1 PIAS2 PARD6B FOLH1 SPACA1 NUAK1 BCL2 NUDT6
SRSF2 OPCML LGMN NREP TMEM114 TXNRD2 CNP IGSF8 NRF1 LHFPL2 PIGM CSF1R LMO7 PLCB4 SLC2A4 ZNF608 TET1 NRCAM GTF2A1 APBB2 ZIC1 FHIT SLC32A1 CCKAR CAPN7
SNRPD1 GHR CREB3L2 TCERG1L BET1 LARP6 FARP1 DDX51 KCTD7 IRAK4 RHOBTB2 ANO6 PCDH9 PREP ZDHHC20 GRK5 SPPL2B RUNX1T1 SEPTIN8 AVPI1 DDX20 ISL1 KIF9 NR5A1 SEZ6L
ZC3H3 PPP4R2 ARSJ E2F6 SCYL3 PRAG1 SLC5A3 SOX6 CGA SELENOT BMP8B KIF1B FLCN ITGA4 MIR30D IL1RAP PMM2 LPAR6 RECK RXYLT1 INSIG2 PARD3B LIPI ATL3 BACH1
FARS2 GPATCH2 TNIK EMC8 KCNA6 PPAT TM4SF20 GIMAP5 CISD2 CRHR2 POLR2M DACT2 KCNH5 DYNC2H1 PHYHIPL PTPN11 ORMDL3 DPP10 UBP1 SLC38A6 B4GALT1 SPRED1 EHD4 SESN3 SH2B2
HHIP PLB1 TRIL RPE PEX14 RAPGEF5 DAB1 HSPA4 ABT1 LGALSL SPATA1 SIAH2 PLXND1 G2E3 PERP PCOLCE MED13 SGSM3 SEMA6D PNPLA7 PTHLH NUDT12 ADCY5 NTRK2 SOST
COPS2 MARCHF11 RANBP17 CRH TBX20 FCF1 ARHGAP20 INTS8 CNTNAP5 CNTLN EIF1AX IL22RA1 OXR1 TRAPPC5 PAQR5 CACNG5 ERBB4 EPHA7 EPHB1 GNAQ QRFP DOCK2 NNMT NFIB RASAL2
NACC1 PRKCZ DUSP1 CMTR2 LIN28A AGXT AJUBA ZFP28 XKR5 OTULINL ABCA13 ADGRF5 PPP1R9A SULF2 SLC35C1 PLXNA2 PTPRJ VWA3A NEMF PLA2G3 MYCN AQP8 HEG1 SGF29 KLC2
SEMA3D SH2D4B ANKH PLPP3 MEIS2 CCDC28A HELB TSPAN14 NARS1 CDC6 TMEM53 SMIM3 GPR85 DARS1 TBC1D7 COL4A1 FBF1 PHTF1 SPP2 NRG2 CDH10 FAT3 PRKCE SEC14L1 LMBR1
SOD1 ITGB8 LMBRD1 FNTA STMN1 SNRPB ZNF652 CTRB1 NTRK3 MRPS27 HCAR2 CAPN13 RNASEH2A TCF12 ATP6V1H C1QTNF9 GOLT1A TTR IGF1R ERICH6 CBX5 MPHOSPH9 HEXA GNG10 SDK2
UGT1A3 ADAM17 NPHP3 RNF141 CYRIA LIMK2 PSMC4 RBPJ PLIN2 BTRC NCOA2 MAB21L2 ST8SIA4 SLC22A5 TAFA4 SEM1 FBXO30 CNBP STX2 ARF6 LRRFIP2 FADS6 ECT2 ASB5 TMEM182
BCAS2 SUCLG2 CD200 GADD45G GDF6 RAB28 NEDD1 MRPL3 NDUFS4 TFAP2A VPS13B ZNF367 PCDH7 JKAMP FSHR PRPF18 ANAPC1 OSBPL3 SIPA1L1 SEMA5A DCAF12 REEP3 TGDS RANBP6 CREBRF
MTMR2 NFIA PICALM ARHGAP5 SLC9A8 OTUD5 LRRC4C PLCB1 LEO1 FKBP9 CPNE3 HOXB13 TBL1XR1 CFL2 GDF9 KRT16 ARL4A MMD FAF1 RAD23B ZDHHC11 DNAJC15 GNPNAT1 KLHL7 SFTPD
ASAH2 MICU3 AP3B1 CSPG4 CCNT2 TRIB1 ADD3 HAX1 IL18BP CHP2 NPY2R MOCS2 BCL11A ACADL YWHAG EFEMP1 NEFL POT1 ST3GAL1 MLLT10 FREM1 QTMAN OXA1L BLOC1S5 DDX1
ATP6V1F ETNK1 CLDN4 DYNLL1 RHOF AGRP NKX6-2 RTKN2 DCAF10 CASK TSC22D2 WNK1 MYBPC3 DSTN PTGFRN ITGAV SRD5A1 IARS2 HACD4 APLP2 DAPL1 KCNG1 CRNKL1 SRGAP3 SP2
STIM2 NR2F1 COPG1 IQGAP1 PLXDC2 PIGK SHISA6 CNOT8 RTN4 BATF2 C6 PPARGC1A SPATA19 RDX CASP3 LINGO1 AKT3 CNOT9 LMX1A FIGN BTG3 TALDO1 PTPRT EVA1A TRANK1
TJAP1 CTXN3 MIB2 COMMD10 MRPS23 DSG2 CABLES1 NPPA TMEM38B SPG7 HSF2 KANSL2 OSBP2 ANGEL2 SMCR8 ILRUN DUSP26 SNRNP27 IRF2 BIRC2 FBXL15 ATP6V0A4 GCA APAF1 CDIP1
TMEM161B OAZ2 PRG4 RAB8B PGM2 CD27 ARPP21 JUNB PLAGL1 OMG NOTCH2 NTNG1 P2RY1 FANK1 SLFNL1 PHC3 FBN2 CHCHD3 KLHL2 MAP3K20 CAT TXNDC11 NUDT4 MB21D2 PPP1R14C
EEF2 FBXL17 DLX5 PAWR TSPAN2 ADAMTS3 DCLK1 DPPA3 ARHGAP17

Gene list: SMARCA4
SWI/SNF related, matrix associated, actin dependent regulator of chromatin, subfamily a, member 4. The protein encoded by this gene is a member of the SWI/SNF family of proteins and is similar to the brahma protein of Drosophila. Members of this family have helicase and ATPase activities and are thought to regulate transcription of certain genes by altering the chromatin structure around those genes. The encoded protein is part of the large ATP-dependent chromatin remodeling complex SNF/SWI, which is required for transcriptional activation of genes normally repressed by chromatin. In addition, this protein can bind BRCA1, as well as regulate the expression of the tumorigenic protein CD44. Mutations in this gene cause rhabdoid tumor predisposition syndrome type 2. Multiple transcript variants encoding different isoforms have been found for this gene. [provided by RefSeq, May 2012] (NCBI Entrez Gene Database, 6597)
Link: http://www.ncbi.nlm.nih.gov/gene/6597
